spermatogenic failure 30
Danio rerio, Alliance of Genome Resources disease annotations

A spermatogenic failure characterized by nonobstructive azoospermia or cryptozoospermia that has material basis in homozygous or compound heterozygous mutation in the TDRD9 gene on chromosome 14q32.33.

Identifier: DOID:0111913
Synonyms: SPGF30; TDRD9-RELATED CONDITION
Parent terms: is a autosomal recessive disease; is a spermatogenic failure
Evidence codes: IEA electronic annotation

Associated genes (1):
- tdrd9 (tudor domain containing 9): implicated via orthology, IEA based on TDRD9 (Hsa)
